ZNF554 (zinc finger protein 554)
Homo sapiens, ChEA3 tissue library, all tissues

Content: genes co-expressed with the factor in samples of this tissue

Co-expressed genes (300):
ASTN1, PIP4K2B, RP11-19G24.2, GPATCH8, RP5-1041C10.3, TCAF2P1, RPL35AP3, RP3-461F17.1, CTD-2027I19.2, ODR4, CHDH, ZBTB8A, RNF112, CCDC171, RPS6KA5, ZNF506, SLC35E3, GATD1, OPA3, ZNF793, FTLP10, ZNF445, NMNAT1, FAM221A, TSLIG3C,
RP11-307A17.2, TMEM192, HERC2P8, FCF1P6, RUFY2, BCAS4, ZBTB8B, WDPCP, PEX26, C15orf40, HERC2P5, ZNF556, ZNF70, CATSPERG, STMND1, GEMIN6, TCF23, TBC1D8B, PSPN, ORC6, IHO1, C5AR2, SPINK9, RP11-331G2.6, RBM28,
BSND, CRX, LY6G5C, SLC9A4, ZNF716, OPHN1, KPNA5, HECW1, CA5A, L2HGDH, CCDC127, ACBD7, MPV17L, ADGRD2, ABCC9, ZNF891, ATP1A4, CDKL5, CFAP97D1, RP11-390M11.1, CHST12, AP1M1, NPFFR1, ORC4, ZBTB25,
RP1-59B16.1, ZNF283, GTF2IP1, C2orf81, VPS33B, MCF2L2, HCAR1, TRIM72, RP11-124L9.2, C2orf92, COX20P1, AL360294.1, SCN3B, SAG, SLC52A1, C4orf36, USHBP1, SPIRE2, RP11-286N22.8, ZNF26, CHST6, LRRC8B, METTL2B, HSPD1P11, AP4S1,
P2RX5-TAX1BP3, RP11-153I24.5, TMEM213, OLA1P2, TSPAN10, METTL21A, CCDC191, PPP1R15B, EBPL, ZNF713, CCNB3P1, CMB9-22P13.1, ARMC10, TRIM73, DISP2, KCNG4, ZNF726, GABPB2, PRSS27, VKORC1L1, DOK6, AC098826.5, RASGRP3, LRRC57, SH3BP5,
PDE12, AC004953.1, RP1-296G17.3, ZNF431, RP5-1000K24.2, HINFP, FAM197Y9, AC156455.2, PARD6G, RPL21P32, ORAI2, SLC25A16, ZNF527, CNR2, MORN3, DAPK2, IL33, PDE6A, DHODH, GTF2IRD2, TUBGCP4, POU3F4, AASDH, AS3MT, HNRNPA1P54,
RP11-99A14.1, TLCD2, XKR9, KLHL33, NEK5, XKR4, USP8, PDZD7, NRIP2, NUGGC, HAP1, TRUB2, AP006285.1, AP006285.2, SPACA6, OR7D2, RPL21P135, GTF2IP7, INMT, LRRN4CL, DNAJC28, OR7E94P, ZNF674, AC073065.3, MPLKIP,
PSMD10P2, TMEM266, RP11-401L13.4, POLN, MANSC1, AC111200.2, SEC14L6, CTD-2521M24.4, ZNF471, ZNF382, RPAIN, ZNF169, PLIN5, ZNF843, SPC25, POU6F1, ZNF383, RP11-266L9.1, DOCK8-AS1, PKD1L2, RP11-339B9.1, PCSK7, GNRHR2, NPM1P52, FRMPD1,
AL354828.2, RP11-15G8.1, SDHC, BTBD7P1, SLC26A8, CCDC122, RP11-611O2.2, ZNF850, RP11-586D19.1, CMC2, CEP63, FNBP1P1, ZNF320, ADRA1A, CYSLTR1, ZFP30, XXBAC-BCX105G6.12, CABP4, TSLIG1, DBF4B, MGC2752, YIPF4, AACS, PCDHA4, AGO3,
NCMAP, IZUMO2, PLA2G2C, EFCAB11, RP11-44D5.1, PSTK, ZNF774, KB-1980E6.2, AC074019.2, ZNF8, RILPL1, ZNF665, ZNF785, PCDHA9, KCNA7, HSP90AB7P, RP11-208P4.1, PNPT1, ZNF273, LRTOMT, FAM227A, CTC-281F24.3, TOGARAM2, LRCH3, WTIP,
OPRD1, PCDHB1, RP11-503N18.5, TMEM212, SPRYD4, ZNF90P3, METTL6, RDH13, ZDHHC24, ZNF99, RP11-270M14.1, CHRNA7, RP11-382A20.3, TCEANC2, NEUROD4, ZKSCAN3, MGAT4C, HELB, FUT2, ZFP69B, SH2D3A, OR1AB1P, TUBD1, PDCD6IPP2, ZNF772,
XPNPEP3, PKD2L2, ZNF791, FAM110D, TERB1, LYPD5, PTPN4, SMIM31, PGBD4, MAPKAPK5, RP4-701O16.5, C9orf85, MOGAT3, NSUN5P2, POLR3K, BNIP3P37, DFFA, COQ6, AC019109.1, WDR73, C12orf60, RBSN, C2CD3, RPP14, FAM161B
